Organism: Gallus gallus
Source: miEAA, miRBase Seed family mature

microRNAs (1):
gga-miR-6558-3p

microRNA set: GGCCUUC
